microRNA set: GO0014033 neural crest cell differentiation
Species: Rattus norvegicus
Database: miEAA, miRWalk GO mature

microRNAs (2):
rno-miR-29a-3p, rno-miR-146a-5p
